Phenotype: abnormal ascospore wall biogenesis
Species: Schizosaccharomyces pombe
Database: PomBase single-locus phenotype annotations
Description: A cellular process phenotype in which ascospore wall biogenesis is abnormal.
Identifier: FYPO:0000580
Parent terms: is a abnormal cell wall biogenesis; is a abnormal meiotic cell cycle process
Child terms with annotated genes: abolished ascospore wall biogenesis (5)

Genes whose perturbation gives this phenotype (9):
- apc14 (anaphase-promoting complex subunit Apc14): apc14delta (deletion, microscopy) PMID:12786945
- fsc1 (fasciclin domain protein Fsc1): fsc1delta (deletion, microscopy) PMID:24727291
- lcf2 (long-chain-fatty-acid-CoA ligase): lcf2delta (deletion, microscopy) PMID:24727291
- mam3 (cell surface adhesion protein for conjugation Mam3): mam3delta (deletion, microscopy) PMID:24727291
- mcl1 (DNA polymerase alpha accessory factor Mcl1): mcl1delta (deletion, microscopy) PMID:24727291
- php3 (CCAAT-binding factor complex subunit Php3): php3delta (deletion, microscopy) PMID:24727291
- php5 (CCAAT-binding factor complex histone fold subunit Php5): php5delta (deletion, microscopy) PMID:24727291
- rec8 (meiotic cohesin complex kleisin subunit Rec8): rec8-110 (unknown, Not assayed or wild type, microscopy) PMID:8536990
- rik1 (CLRC ubiquitin ligase complex WD repeat protein Rik1): rik1delta (deletion, microscopy) PMID:24727291

Further genes annotated to more specific terms (5):
- spo15 (mitotic and meiotic spindle pole body protein, gamma tubulin complex linker-related Spo15)
- spo2 (protein Spo2)
- spo14 (GDP/GTP exchange factor Spo14)
- spo20 (phosphatidylinositol/phosphatidylcholine transfer protein Spo20)
- spo13 (protein Spo13)
